# PMC9475553-ADVS-9-2200169-s006.xlsx-Sheet1-SHF Negatively Correlated Genes With STAT3 Binding Sites In The Promoter STAT3

Organism: Homo sapiens
Source: Enrichr library Rummagene transcription factors
Set type: gene sets mined from supplementary tables of open-access papers
Resource: https://rummagene.com/

Genes (47):
COL14A1, BICC1, ABI3BP, CARD6, CYLD, CAPN9, ARHGAP24, CALCOCO2, ALOX5, B4GALT1, AMIGO2, C1GALT1, ADAMTS12, DAP, CAPN2, ANXA1, CD274, CELSR1, ARL13B, CADPS2, ABCA13, BHLHE40, CCR1, DNAH5, CAV1,
DIAPH2, CTSZ, CREBL2, ABCA1, AMPD3, DNAH7, ABTB3, ANXA4, ARHGAP18, CD109, CHST5, AHNAK2, COPZ2, CYBRD1, CHST6, CTSO, ARMC2, C6, DNAI1, CASP8, BET1, B4GALT4

Study: PMC9475553
